endoribonuclease complex
Gallus gallus, Gene Ontology annotations

A protein complex which is capable of endoribonuclease activity.

Identifier: GO:1902555
Parent terms: is a endonuclease complex
Child terms with annotated genes: ribonuclease MRP complex (8); tRNA-intron endonuclease complex (4); ribonuclease P complex (8); RISC-loading complex (6); Las1 complex (1); rixosome complex (4); ribonuclease III complex (2)
Aspect: cellular component
Evidence codes: IEA electronic annotation

Genes annotated directly: part of, IEA (4):
- ELAC2 (elaC ribonuclease Z 2)
- TRMT10C (tRNA methyltransferase 10C, mitochondrial RNase P subunit)
- TSN (translin)
- TSNAX (translin associated factor X)

Further genes annotated to more specific terms (27):
AGO1 AGO2 AGO3 AGO4 CLP1 DGCR8 DICER1 DROSHA LAS1L MDN1 NEPRO NOL9 POP1 POP4 POP5 PRORP RMP24 RNaseP_nuc RNase_MRP RPP25 RPP25L RPP38 TARBP2 TEX10 TSEN15
TSEN2 TSEN54
